# UFM1-modified protein reader activity

Organism: Danio rerio
Source: Gene Ontology annotations
Aspect: molecular function
Evidence codes: ISS sequence or structural similarity

A molecular adaptor recognizes and binds a target protein containing a UFM1 modification and brings the target protein into contact with another protein to allow those proteins to function in a coordinated way.

Genes annotated directly (1):
- ddrgk1 (DDRGK domain containing 1): enables, ISS

Identifier: GO:0141185
Synonyms: UFM1 modified protein reader activity; UFM1-dependent protein binding
Parent terms: is a ubiquitin-like protein reader activity
